GO term: negative regulation of axon extension
Species: Homo sapiens
Database: Gene Ontology annotations
Description: Any process that stops, prevents, or reduces the frequency, rate or extent of axon outgrowth.
Identifier: GO:0030517
Synonyms: down regulation of axon extension; down-regulation of axon extension; downregulation of axon extension
Parent terms: is a negative regulation of cell growth; is a regulation of axon extension; is a negative regulation of developmental growth; is a negative regulation of axonogenesis
Regulates: negatively regulates axon extension
Child terms with annotated genes: negative regulation of axon extension involved in regeneration (1); negative regulation of axon extension involved in axon guidance (2)
Aspect: biological process
Evidence codes: IBA biological aspect of ancestor; IDA direct assay; IEA electronic annotation; IMP mutant phenotype; ISS sequence or structural similarity

Genes annotated directly (12):
- ARHGAP4 (Rho GTPase activating protein 4): involved in, IEA
- CDH1 (cadherin 1): involved in, IEA
- CDKL3 (cyclin dependent kinase like 3): involved in, IBA
- KIAA0319 (KIAA0319): acts upstream of or within, IMP PMID:28334068
- MAP2 (microtubule associated protein 2): involved in, ISS (occurs in sensory neuron of dorsal root ganglion; occurs in hippocampal neuron); ISS (occurs in sensory neuron of dorsal root ganglion); IEA
- MT3 (metallothionein 3): involved in, IDA PMID:16601975; IDA PMID:17712581
- RNF6 (ring finger protein 6): involved in, ISS
- RTN4 (reticulon 4): involved in, IDA PMID:10667797; IEA
- SEMA3G (semaphorin 3G): involved in, ISS (occurs in sympathetic nervous system); IEA
- SEMA6C (semaphorin 6C): involved in, IDA (occurs in hippocampal neuron; happens during post-embryonic organism; occurs in dorsal root ganglion; happens during embryo stage; occurs in cerebral cortex neuron) PMID:12110693
- SEMA6D (semaphorin 6D): involved in, IDA (occurs in hippocampal neuron; happens during post-embryonic organism; occurs in dorsal root ganglion; happens during embryo stage) PMID:12110693
- TRIM46 (tripartite motif containing 46): involved in, ISS (occurs in sensory neuron of dorsal root ganglion)

Genes annotated directly: involved in, ISS; IEA (4):
DIP2B PTPRS MAG RTN4R

Further genes annotated to more specific terms (2):
SLIT1, SEMA5A
